Organism: Homo sapiens
Source: KEA3, GTEx.coexp library
Content: genes co-expressed with the kinase across GTEx samples

Co-expressed genes (300):
ABCC1, ABTB3, ACBD3, ADAM9, ADGRF1, ADNP, AFDN, AFF4, AKR1B10, ALDH3A1, ANKRA2, ANKRD50, AP1M2, APTR, ARFGEF1, ARHGEF28, ARHGEF35, ARHGEF5, ATL2, ATP13A4, B3GNT3, BAIAP2L1, BCLAF1, BDP1, BRWD1,
BTBD7, C16orf89, C1orf116, C1orf210, C6orf132, CA13, CA9, CAND1, CAPN1, CAPN2, CBR3-AS1, CCAR1, CCDC6, CD9, CDC50B, CDCP1, CDH1, CDK13, CDS1, CELSR1, CHD6, CHD9, CLDN18, CLIC3, CLINT1,
CLOCK, CNOT12, CNOT6, COLCA1, CPLANE1, CPNE3, CPSF6, CRB3, CREBZF, CROT, CRYGN, CSNK1A1, CTAGE8, CTBP2, CTNND1, CTSE, CTTN, CXCL17, CYTH2, DESI2, DIO2, DNAAF4, DUOX1, DUOX2, DUOXA1,
EDARADD, EHF, EIF4G2, ENTREP1, EPN3, EPS8L1, EPS8L2, ERBB2, ESRP1, ESRP2, EYA2, FAM135A, FHDC1, FOXE1, FOXP4, FOXQ1, FRAS1, FUBP3, FUT2, FZD6, GALNT12, GALNT3, GALNT5, GCNT1, GCNT4,
GOLGA8A, GOLGB1, GPR107, GRHL2, GSTP1, GTF3C1, GTF3C4, HMGN1, HNRNPA3, HOOK3, HP1BP3, IFNE, IFT140, IFT25, IGSF3, INPP5J, IRS1, ITPR3, IYD, KATNIP, KCNJ16, KDELR1, KDF1, KIAA0753, KLK11,
KLRG2, KRIT1, KRT7, KRT7-AS, LINC01508, LINC01876, LINC02036, LINC02381, LIPH, LRATD2, LRIG3, LRP11, LRRC1, LRRC41, LUC7L2, MAGI3, MAL2, MARVELD2, MBIP, MCIDAS, MEAK7, MIPOL1, MLPH, MPZL2, MROH1,
MSANTD2, MUC1, MUC15, MYO5B, MYO9A, MYOF, NCKAP1, NCOA6, NCOR1, NFAT5, NFE2L2, NHSL3, NIBAN2, NKX2-1, NKX2-1-AS1, NPNT, NQO1, OCLN, OR2A7, OSBPL3, OVOL2, PAK4, PALS1, PARD6B, PAWR,
PAX8, PCAT18, PDCD6IP, PDIA3, PDS5A, PHLDA1, PIGN, PIP5KL1, PKHD1L1, PKN2, PLA2R1, PLEKHG4B, PLXNB1, PLXNB2, POLI, PPFIBP2, PPP1R13B, PPP6R3, PROM2, PRP4K, PRRG2, PRSS8, PRTG, PSCA, PTCSC2,
PTK7, PTPN13, PTPRQ, PUM1, PUM2, PURB, QSER1, RAB11FIP2, RAB25, RAB27B, RAI1, RALGAPB, RASAL1, RASEF, RBBP8NL, RBM39, RECQL5, RELCH, RGMB, RMST, RPL15, RPS6KA6, RSPH3, RYK, SACK1H,
SCNN1A, SEC23IP, SH2D4A, SH3BGRL2, SHROOM3, SLC11A2, SLC12A8, SLC17A5, SLC26A4, SLC26A7, SLC4A11, SLC5A8, SLC9A4, SLK, SLTM, SMAD5, SMAD9, SMARCAD1, SNTB2, SNX1, SPICE1, SPINT1, SPINT1-AS1, SPINT2, SPRING1,
SPTLC1, SREK1, SRSF11, SRSF5, STX12, SUDS3, SYNCRIP, TARDBP, TASOR2, TBL1XR1, TCTN2, TFCP2L1, TG, THOC2, TM9SF3, TMEM161B, TMEM248, TMEM267, TMEM87A, TMTC3, TNKS2, TOM1L1, TRNP1, TSHR, TUG1,
TVP23B, TWF1, USP40, VANGL1, VPS4B, VSIG1, VSIG2, VWA2, WASL, WDR11, WDR19, YAP1, YY1, ZBED2, ZBTB7C, ZC2HC1A, ZDHHC13, ZFP62, ZMYM1, ZMYM4, ZNF207, ZNF300, ZNF311, ZNF561, ZNF655

Kinase: PRKCI (protein kinase C iota)
